# regulation of chemotaxis

Organism: Homo sapiens
Source: Harmonizome dataset GO Biological Process Annotations 2025
Set type: biological process
Association: gene-biological process associations from curated gene annotations
Measurement: association by literature curation

Any process that modulates the frequency, rate or extent of the directed movement of a motile cell or organism in response to a specific chemical concentration gradient. (Gene Ontology, GO_0050920)

Genes (31):
- ADGRA2 (adhesion G protein-coupled receptor A2)
- AIF1 (allograft inflammatory factor 1)
- CCL19 (C-C motif chemokine ligand 19)
- CCL21 (C-C motif chemokine ligand 21)
- CCL26 (C-C motif chemokine ligand 26)
- CXCR3 (C-X-C motif chemokine receptor 3)
- CXCR4 (C-X-C motif chemokine receptor 4)
- CYRIB (CYFIP related Rac1 interactor B)
- DUSP3 (dual specificity phosphatase 3)
- EFNB2 (ephrin B2)
- ELANE (elastase, neutrophil expressed)
- F2RL1 (F2R like trypsin receptor 1)
- GPR183 (G protein-coupled receptor 183)
- KIF21A (kinesin family member 21A)
- MYCBP2 (MYC binding protein 2)
- NOVA2 (NOVA alternative splicing regulator 2)
- P2RX4 (purinergic receptor P2X 4)
- P2RY12 (purinergic receptor P2Y12)
- PDGFB (platelet derived growth factor subunit B)
- PDGFRA (platelet derived growth factor receptor alpha)
- PDGFRB (platelet derived growth factor receptor beta)
- PPM1F (protein phosphatase, Mg2+/Mn2+ dependent 1F)
- PTPN2 (protein tyrosine phosphatase non-receptor type 2)
- RARRES2 (retinoic acid receptor responder 2)
- STX3 (syntaxin 3)
- STX4 (syntaxin 4)
- TGFB1 (transforming growth factor beta 1)
- THBS1 (thrombospondin 1)
- TREM2 (triggering receptor expressed on myeloid cells 2)
- USP14 (ubiquitin specific peptidase 14)
- YTHDF1 (YTH N6-methyladenosine RNA binding protein F1)

Link: http://amigo.geneontology.org/amigo/term/GO:0050920
